Organism: Homo sapiens
Source: miEAA, NPInter mature

microRNAs (7):
hsa-miR-1224-3p, hsa-miR-186-3p, hsa-miR-31-5p, hsa-miR-3529-5p, hsa-miR-485-3p, hsa-miR-6884-5p, hsa-miR-7-2-3p

microRNA set: RP1-37N7.3
